Organism: Homo sapiens
Source: ChEA3 tissue library, ovary
Content: genes co-expressed with the factor in samples of this tissue

Co-expressed genes (300):
RIPOR3, ZSWIM4, AVPR2, RP11-934B9.3, PFKL, ATN1, ZNF513, CC2D1A, CALML3, ADGRL1, LCNL1, ANKRD20A11P, KLF2P3, MLC1, INF2, XXCOS-LUCA11.5, KCNT1, DSPP, BRD4, PLXNA1, ZIC1, SH3TC1, RFX1, COL6A2, ADAM8,
LRFN3, CICP14, FSCN2, ESPN, LAMA5, SNX21, CRIPAK, AMDHD2, TNFRSF25, RBBP8NL, SLC12A7, TCHH, EFEMP2, PLEKHF1, ANP32CP, ALG12, PRDM15, MUC5B, NTN3, COL6A1, SLC34A3, LRPAP1, LFNG, SLC2A6, EMC10,
PTGER1, CLDN3, FGFRL1, MIB2, SLC6A8, DTX2P1, TMEM175, AC141586.5, IDUA, ZNF213, PRDM16, ABHD16B, RHBDF1, PRSS22, TRMT61A, FLG, SLC26A1, MRI1, RP3-431A14.4, JAG2, ULK1, GPR152, SV2B, ITGB4, RUNX3,
EXD3, MC1R, CLIP3, SUSD2, RHCG, TSPEAR, DENND4B, MGAT3, IL4I1, LRP3, NCDN, D2HGDH, TMEM201, NOD2, TEPSIN, RUNX1, PALM3, LIMS2, KRT13, CTD-2105E13.6, INTS1, RP11-555K2.2, TTYH3, SECTM1, VTI1BP4,
GTPBP6, C1orf159, PASK, ZSCAN25, FOXK1, PLEKHG5, WFS1, FZD10, PCBP2P1, LMTK1, ZNF316, PIGQ, RPTOR, KRT5, KLHL25, RP13-608F4.5, WDR6, NFIX, ZNF568, NXNL1, H4C14, LMX1B, GJC2, SCARF2, MYPOP,
NANOS3, SCRN2, MCF2L, CHFR, ESCO1, RTEL1-TNFRSF6B, CACNA2D2, AQP12B, PLCH2, DNAJC5, MOB2, UCK1, GLI4, FCGBP, DDX12P, PEX10, MIMS3P, TNK2, KCNG2, PKD1P1, NOTCH1, SYS1, FAM43A, DUOXA2, PPP1R12C,
CH507-9B2.5, ADRA2A, RP11-346C16.2, RP11-118M12.2, CAPN10, MICALL2, KRT16P5, P2RY2, OBSCN, MINDY1, RP3-465N24.5, NCOR2, HACL2, ELOA3P, GPR146, DDX11, KCNJ12, GPER1, TNFRSF1A, FNDC11, AC127070.1, FBLN2, DMWD, MYO9B, SRPK3,
ZBTB48, ANAPC5, ZNF628, LLGL1, OSBPL7, UNC93B3, GPR17, CIMAP1B, CABIN1, SNED1, TSC2, DGKQ, RASSF10, TSPAN32, GJA8, RP11-438N5.4, WIZ, SCNN1D, PLXNB3, SDK2, TPPP, HCFC1, ZNF815P, NEURL2, LCN8,
TRIM46, GAK, DGKZ, VWCE, MRPS21P8, ADCY5, PKN1, LTC4S, BRME1, POFUT2, EIF3FP1, TP53TG5, TNFRSF4, CD276, KMT2B, WDR24, TOP3B, CHERP, KLF2, GFOD3P, ABHD17AP6, FAM174C, UNC5B, ARFRP1, PTGDS,
TMEM86B, JMJD7-PLA2G4B, ARVCF, DIP2C-AS1, DOK7, RSPO4, RP11-34E5.4, PTPRU, PTPN23, TPO, RNH1, AHDC1, NACC1, HMGN1P36, RP11-53M11.5, CEL, CELSR1, CFAP410, CAP2P1, AC090958.1, PCNX3, WASH2P, TNFRSF14, SBNO2, TBC1D10C,
TUBGCP2, MGRN1, CHRNG, SYCE1, RBM38, NOXA1, FUT3, DDX11L10, MSLNL, PGAM2, DCAF15, UTP3, YJU2B, CICP18, PDZD4, HDAC10, SLC35H1, ACVR1B, KRTAP5-8, PHRF1, CYP26C1, ACACB, ADRA2C, GATD3, MED26,
SETD1B, AC138035.3, IGSF9B, RP11-578F21.2, MZF1, ZNF341, PRM2, CHST1, LY6D, PVALEF, ZNF362, RAI1, PRM3, H4C16, ZNF497, ABTB1, GMPPB, ICOSLG, CASZ1, H2AC18, PGGHG, ZBTB45P2, RILPL1, ABCA2, GPR68

Transcription factor: OVOL3 (ovo like zinc finger 3)
